microRNA set: phosphotransferase activity, for other substituted phosphate groups (GO:0016780)
Species: Mus musculus
Database: miEAA, GO Annotations indirect mature

microRNAs (9):
- mmu-miR-149-5p
- mmu-miR-15a-5p
- mmu-miR-1896
- mmu-miR-24-3p
- mmu-miR-3064-5p
- mmu-miR-3085-3p
- mmu-miR-3087-3p
- mmu-miR-3470a
- mmu-miR-9-5p
